abnormal enteric neural crest cell morphology
Mus musculus, Mouse Genome Informatics, Mammalian Phenotype annotations of single-gene genotypes

any structural anomaly of the neural crest cells that arise predominantly from the vagal region of the neural tube (vagal neural crest), adjacent to somites 1-7 and migrate rostro-caudally along the gastrointestinal tract to form two ganglionated plexuses of neurons and glial cells that comprise the enteric nervous system (ENS); a smaller proportion of ENCCs come from the sacral neural crest, caudal to somite 28, and migrate caudo-rostrally to colonize the distal gut; neural crest cells are termed enteric neural crest-derived cells upon entering the foregut at E9-9.5 in mice (after 4 weeks gestation in humans)

Identifier: MP:0013001
Synonyms: abnormal ENCC morphology; abnormal ENCDC morphology; abnormal enteric neural crest-derived cell morphology
Parent terms: is a abnormal neural crest cell morphology
Child terms with annotated genes: decreased enteric neural crest cell number (3)

Genes whose perturbation gives this phenotype (4):
- Sox10 (SRY (sex determining region Y)-box 10): Sox10<Dom>/Sox10<+> PMID:20739296
- Zic2 (zinc finger protein of the cerebellum 2): Zic2<m1Nisw>/Zic2<m1Nisw> PMID:23413832
- Kifbp (kinesin family binding protein): Kifbp<em1Hmy>/Kifbp<em1Hmy> PMID:29192291; Kifbp<em2Hmy>/Kifbp<em2Hmy> PMID:29192291
- Ret (ret proto-oncogene): Ret<tm3Cos>/Ret<tm3Cos> PMID:17050626

Further genes annotated to more specific terms (1):
- Phox2b (paired-like homeobox 2b)
